Structure: embryo (part 5 of 14)
Species: Mus musculus
Database: Alliance of Genome Resources curated wild-type expression
Identifier: EMAPA:16039
Parent terms: part of mouse; part of conceptus
Child terms with annotated genes: inner cell mass (905); epiblast (183); body cavity or lining (927); embryo endoderm (455); embryo ectoderm (9608); embryo mesoderm (699); primitive streak (356); organ system (15380); branchial arch (1549); tail bud (85); epithelium (5537); mesendoderm (34); connective tissue (2614); organ (14810); embryo mesenchyme (4473); body region (13315)
Aspect: anatomical structure
Further genes annotated only to more specific terms: 9537

Genes expressed here, continued:
- Fgd3: (TS18, northern) PMID:10721717; (TS10, northern) PMID:10721717; 2 more
- Gstm1: (TS11, RT-PCR) PMID:17697936
- Rps20: (TS26, RNA in situ) PMID:15953540; (TS20, RNA in situ) PMID:15953540
- Adh5: (TS14, RNA in situ) PMID:8621625; (TS09, RNA in situ) PMID:8621625; 3 more
- Pold2: (TS09, RT-PCR); (TS11, RT-PCR); 2 more
- Zfp414: (TS16, RT-PCR) PMID:15112104; (TS09, RT-PCR) PMID:15112104
- Mpo: (TS20, RT-PCR) PMID:20035012
- Draxin: (TS21, RT-PCR) PMID:19857465
- Sac3d1: (TS25, northern) PMID:18838617; (TS23, northern) PMID:18838617; 2 more
- Nt5c3: (TS25, northern) PMID:11180800; (TS10, northern) PMID:11180800; 2 more
- Fkbp7: (TS13, RT-PCR) PMID:9806833; (TS17, RT-PCR) PMID:9806833; 1 more
- Plcb3: (TS07, immunohistochemistry) PMID:9883896
- Pdha1: (TS15, RT-PCR) PMID:18425126
- Kremen2: (TS20, RT-PCR) PMID:12421700; (TS12, RT-PCR) PMID:12421700; 1 more
- Lzts3: (TS20, RNA in situ) PMID:21949185; (TS19, RNA in situ) PMID:21949185
- Mir16-1: (TS17, RNA in situ) PMID:16369549; (TS15, RT-PCR) PMID:18587395
- Gpr142: (TS26, RNA in situ) PMID:16378626; (TS23, northern) PMID:16378626; 5 more
- Insr: (TS13, RT-PCR) PMID:1701096; (TS11, RT-PCR) PMID:1701096; 1 more
- Rps3a1: (TS17, western) PMID:19273598
- Scgb3a2: (TS26, northern) PMID:12175512
- Cln3: (TS22, RNA in situ) PMID:27453211; (TS26, RNA in situ) PMID:27453211; 2 more
- Rtn4r: (TS22, RT-PCR) PMID:14614146; (TS16, RT-PCR) PMID:14614146
- Tgds: (TS11, RNA in situ) PMID:18973680; (TS15, RNA in situ); 4 more
- Tex2: (TS20, knock-in reporter) PMID:24194600
- Cul7: (TS26, western) PMID:17998335
- Mir18: (TS19, RT-PCR) PMID:21660949; (TS13, RT-PCR) PMID:21660949
- Drd4: (TS23, RT-PCR)
- Trak2: (TS17, western) PMID:23395375
- Fgf5: (TS21, northern) PMID:2318343; (TS21, northern) PMID:9461194; 15 more
- Dnttip1: (TS20, knock-in reporter) PMID:24194600
- Lvrn: (TS20, RT-PCR) PMID:30745494; (TS26, western) PMID:30745494; 3 more
- Tardbp: (TS22, western) PMID:20040602; (TS20, western) PMID:20040602; 7 more
- Mcts1: (TS17, RT-PCR) PMID:18425126; (TS15, RT-PCR) PMID:18425126
- Cacng4: (TS19, knock-in reporter) PMID:15677329
- Nudt16: (TS17, northern) PMID:21070968
- Ap1g1: (TS14, western) PMID:22291915; (TS20, knock-in reporter) PMID:24194600
- Mir124a-3: (TS17, RNA in situ) PMID:16369549; (TS15, RNA in situ) PMID:16369549
- Hoxd8 (homeobox D8): (TS22, RT-PCR) PMID:28188179; (TS15, RNA in situ) PMID:14623233; 9 more
- Tie1 (tyrosine kinase with immunoglobulin-like and EGF-like domains 1): (TS20, RNase protection) PMID:9973326; (TS15, RT-PCR) PMID:12093914; 13 more
- Dlx2: (TS22, northern) PMID:7590232; (TS17, RNA in situ) PMID:10603340
- Fem1b: (TS18, northern) PMID:9828124; (TS25, northern) PMID:9828124; 3 more
- Mir302b: (TS11, RT-PCR) PMID:18710938; (TS13, RT-PCR) PMID:18710938; 1 more
- Wdr12: (TS11, RT-PCR) PMID:11827460; (TS17, RNA in situ) PMID:11827460; 4 more
- Mtnr1b: (TS06, immunohistochemistry) PMID:41692734
- Mir192: (TS17, RNA in situ) PMID:16369549
- Adra2c: (TS15, RT-PCR) PMID:12764077; (TS23, RNA in situ) PMID:9415717
- Rab3il1: (TS23, RNA in situ) PMID:21267068
- Mgl2: (TS25, RT-PCR) PMID:12016228; (TS10, RT-PCR) PMID:12016228; 2 more
- Mcrs1: (TS13, RT-PCR); (TS09, RT-PCR); 2 more
- Man1a2: (TS15, northern) PMID:17121831; (TS13, northern) PMID:17121831; 13 more
- Slc32a1: (TS17, RT-PCR) PMID:15826867; (TS20, RT-PCR) PMID:15826867; 3 more
- Matn1: (TS19, RT-PCR) PMID:8665920; (TS20, RT-PCR) PMID:8665920
- Atp6v0a4: (TS20, knock-in reporter) PMID:24194600; (TS18, RT-PCR) PMID:17971301; 7 more
- 4933427D14Rik: (TS13, RT-PCR); (TS11, RT-PCR); 2 more
- Tfap2a: (TS25, RNase protection) PMID:7750631; (TS21, RNase protection) PMID:7750631; 34 more
- Tlx2: (TS11, RNA in situ) PMID:14633973; (TS11, RNA in situ) PMID:9550720; 3 more
- Mcm5: (TS21, northern) PMID:9601985; (TS13, RT-PCR) PMID:9601985; 3 more
- Dynlrb2: (TS12, RT-PCR) PMID:29992973
- Ccr9: (TS21, northern) PMID:10229797; (TS17, northern) PMID:10229797; 3 more
- Zfp64: (TS21, RNA in situ) PMID:18430783
- Lztfl1 (leucine zipper transcription factor-like 1): (TS24, RNA in situ) PMID:15226823
- Hmg20b: (TS24, northern) PMID:10486208; (TS20, northern) PMID:10486208
- Jak1: (TS23, RT-PCR)
- Zfp27 (zinc finger protein 27): (TS24, northern) PMID:3143103; (TS20, northern) PMID:3143103; 6 more
- Abl1: (TS20, western) PMID:10995551; (TS21, western) PMID:10995551; 7 more
- Ror1: (TS17, RT-PCR) PMID:30889382; (TS11, RNA in situ) PMID:11429290
- Mir125b-1: (TS17, RNA in situ) PMID:16369549; (TS17, northern) PMID:16247770; 6 more
- Scamp5: (TS12, RT-PCR) PMID:33230114; (TS14, RT-PCR) PMID:33230114; 2 more
- Eda: (TS23, northern) PMID:9285798; (TS18, northern) PMID:9285798; 1 more
- Tcf12: (TS10, RNA in situ) PMID:15018808
- Tlk1 (tousled-like kinase 1): (TS20, knock-in reporter) PMID:24194600
- Esp8 (exocrine gland secreted peptide 8): (TS21, RT-PCR) PMID:30802441
- Klf6: (TS25, northern) PMID:10570007; (TS17, RNA in situ) PMID:10570007
- Pbx3: (TS19, RT-PCR) PMID:31625560
- Hadh (hydroxyacyl-Coenzyme A dehydrogenase): (TS24, RNA in situ) PMID:15226823; (TS23, RT-PCR)
- Smyd3: (TS22, northern) PMID:16805913
- Rnf135: (TS13, RT-PCR) PMID:16138909; (TS10, RT-PCR) PMID:16138909
- Cd7: (TS23, RT-PCR)
- Vsx1: (TS13, RT-PCR) PMID:11485319; (TS19, RT-PCR) PMID:11485319; 4 more
- B3gnt5: (TS10, northern) PMID:11384981; (TS18, RNA in situ) PMID:11384981; 3 more
- Dbp: (TS16, RT-PCR) PMID:20352049; (TS17, RT-PCR) PMID:20352049; 4 more
- Pip5k1c: (TS20, knock-in reporter) PMID:24194600; (TS15, RT-PCR) PMID:17609388
- Sod2: (TS11, RT-PCR) PMID:21710439; (TS17, RT-PCR) PMID:21710439; 23 more
- Gcsam: (TS23, RT-PCR)
- Slc46a3: (TS20, knock-in reporter) PMID:24194600
- Ifi27l2a: (TS19, RT-PCR) PMID:25456137
- Ftl1 (ferritin light polypeptide 1): (TS24, RNA in situ) PMID:15226823; (TS17, RT-PCR) PMID:20376577
- Dcpp3: (TS13, RNA in situ) PMID:22008794
- Cox7c: (TS18, northern) PMID:9615220; (TS25, northern) PMID:9615220; 3 more
- Npy1r: (TS18, northern) PMID:8530415; (TS25, northern) PMID:8530415; 2 more
- Foxc2: (TS22, northern) PMID:8325367; (TS13, RT-PCR) PMID:23369715; 5 more
- Mafa: (TS20, knock-in reporter) PMID:20213756; (TS19, knock-in reporter) PMID:20213756; 2 more
- S100a9: (TS21, RT-PCR) PMID:15069704; (TS19, RT-PCR) PMID:15069704
- Thra: (TS20, knock-in reporter) PMID:24194600
- Ptpmt1: (TS25, RT-PCR) PMID:15247229; (TS18, RT-PCR) PMID:15247229; 3 more
- Sall2: (TS17, RT-PCR) PMID:10602995; (TS13, RT-PCR) PMID:10602995; 9 more
- Dmrta2: (TS17, RT-PCR) PMID:12609607; (TS13, RT-PCR) PMID:12609607
- Med15: (TS15, RNA in situ) PMID:11414760; (TS22, RT-PCR) PMID:14614146; 1 more
- Armcx1: (TS22, RT-PCR) PMID:17540781
- Pam16: (TS09, immunohistochemistry) PMID:12704206
- Rnf41 (ring finger protein 41): (TS11, RNA in situ) PMID:18973680; (TS13, RNA in situ) PMID:18973680
- Itch: (TS11, RNA in situ) PMID:18973680; (TS21, western) PMID:11782481; 1 more
- F2rl2 (coagulation factor II thrombin receptor like 2): (TS17, RT-PCR) PMID:11154109; (TS13, RT-PCR) PMID:11154109; 8 more
- Dcps: (TS20, knock-in reporter) PMID:24194600
- Hsf2: (TS13, western) PMID:11032181; (TS13, western) PMID:9122205; 5 more
- H2-M3 (histocompatibility 2, M region locus 3): (TS20, RT-PCR) PMID:18416856; (TS19, RT-PCR) PMID:18416856; 2 more
- En1: (TS23, RNA in situ) PMID:2907320; (TS17, northern) PMID:2892757; 31 more
- Wnt9a: (TS09, RT-PCR) PMID:15880404; (TS17, RNA in situ) PMID:35831952; 6 more
- Myorg: (TS20, knock-in reporter) PMID:24194600
- Slitrk5: (TS20, northern) PMID:14550773; (TS26, northern) PMID:14550773; 7 more
- Mrpl27: (TS11, RT-PCR) PMID:32987154; (TS13, RT-PCR) PMID:32987154
- Ppp1r13b: (TS13, RT-PCR) PMID:18304521
- Ppard: (TS17, RT-PCR) PMID:22982455; (TS26, northern) PMID:8041794; 14 more
- Pnpla6: (TS21, northern) PMID:14749382; (TS24, northern) PMID:14749382; 16 more
- Cdc20: (TS13, RT-PCR) PMID:23463509; (TS20, knock-in reporter) PMID:24194600
- Plrg1: (TS22, northern) PMID:19307306; (TS06, northern) PMID:19307306; 12 more
- Map4k4: (TS11, RNA in situ) PMID:11290295; (TS17, RNA in situ) PMID:11967148; 3 more
- Idh2: (TS23, RT-PCR); (TS22, RNA in situ) PMID:17626619
- Nat8l: (TS24, RNA in situ) PMID:15226823
- Akr1c6: (TS25, northern) PMID:9224647; (TS23, northern) PMID:9224647; 1 more
- Stau1: (TS17, RNA in situ) PMID:23821644
- Lipo3: (TS14, RT-PCR) PMID:22045912
- Fabp6: (TS23, RT-PCR)
- Zbtb8os: (TS22, RT-PCR) PMID:7607678; (TS22, northern) PMID:7607678
- Nell2: (TS19, RT-PCR) PMID:26586761
- Tsc22d1: (TS15, RT-PCR) PMID:10473130; (TS20, RT-PCR) PMID:10473130; 10 more
- Plk5: (TS24, RNA in situ) PMID:15226823
- Sik1: (TS15, northern) PMID:7893599; (TS13, northern) PMID:7893599; 1 more
- Ncoa6 (nuclear receptor coactivator 6): (TS23, RT-PCR) PMID:22982455; (TS24, RT-PCR) PMID:22982455; 6 more
- Sytl2 (synaptotagmin-like 2): (TS23, RT-PCR) PMID:11243866; (TS23, RT-PCR) PMID:11327731; 6 more
- Meis3: (TS23, northern) PMID:8950991; (TS18, northern) PMID:8950991; 1 more
- Myh9: (TS19, immunohistochemistry) PMID:14594953
- Tspan18: (TS20, knock-in reporter) PMID:24194600
- Smyd2: (TS22, northern) PMID:16805913
- Tspyl2: (TS22, northern) PMID:12619135; (TS20, northern) PMID:12619135; 27 more
- Col4a1: (TS13, immunohistochemistry) PMID:11391004; (TS17, RT-PCR) PMID:14998921; 7 more
- Atxn7: (TS10, northern) PMID:12039035; (TS23, immunohistochemistry) PMID:12039035; 6 more
- Rasgef1b: (TS19, RNA in situ) PMID:26238476
- Cryba1: (TS16, RT-PCR) PMID:14648843
- Mrpl48: (TS13, RT-PCR) PMID:32987154; (TS11, RT-PCR) PMID:32987154
- Zfp69: (TS23, RNA in situ) PMID:21267068
- Sim2: (TS19, northern) PMID:8561800; (TS25, RT-PCR) PMID:14701734; 4 more
- Vps37a: (TS17, RNA in situ) PMID:37573008; (TS19, RNA in situ) PMID:37573008; 2 more
- Cct8: (TS13, RT-PCR) PMID:12466854; (TS26, RT-PCR) PMID:12466854; 3 more
- Acat2: (TS22, RT-PCR) PMID:23988655
- Snrnp35: (TS15, RNA in situ) PMID:20178780; (TS15, RT-PCR) PMID:20178780
- Rufy3: (TS23, RNA in situ) PMID:15939374; (TS20, knock-in reporter) PMID:24194600; 2 more
- Rad51ap1: (TS20, knock-in reporter) PMID:24194600
- Smarca5: (TS15, northern) PMID:11359880; (TS23, northern) PMID:11359880; 1 more
- Nefh: (TS23, RT-PCR); (TS23, northern) PMID:7720210
- Cul5: (TS11, knock-in reporter) PMID:30269386
- Crym: (TS20, knock-in reporter) PMID:24194600
- Rufy2: (TS23, northern) PMID:11506704; (TS10, northern) PMID:11506704; 2 more
- Krtap11-1: (TS26, RT-PCR) PMID:12466854; (TS15, RT-PCR) PMID:12466854; 2 more
- Fli1: (TS23, RNA in situ) PMID:10704859; (TS15, RNA in situ) PMID:10704859; 11 more
- Mir127: (TS23, RT-PCR) PMID:28934383; (TS20, RT-PCR) PMID:39382697; 3 more
- F2r: (TS20, RT-PCR) PMID:11154109; (TS14, RT-PCR) PMID:20152175; 12 more
- Cfi: (TS23, RT-PCR)
- Adam10: (TS17, RT-PCR) PMID:19538749
- Rhobtb3: (TS19, northern) PMID:12426103; (TS25, northern) PMID:12426103; 2 more
- Kdm3b: (TS09, knock-in reporter) PMID:29526734
- Zmym3 (zinc finger, MYM-type 3): (TS25, RT-PCR) PMID:10662551; (TS19, RT-PCR) PMID:10662551; 7 more
- Dscaml1: (TS25, northern) PMID:11453658
- Etv3: (TS21, RNA in situ) PMID:12007404
- Noa1: (TS17, RNA in situ) PMID:16380119; (TS15, western) PMID:21118999
- Itgb3: (TS17, RT-PCR) PMID:22046433; (TS24, northern) PMID:8821033; 5 more
- H4c1: (TS08, RT-PCR) PMID:21605641; (TS09, RT-PCR) PMID:21605641; 4 more
- Pcgf2: (TS22, northern) PMID:9009205; (TS20, northern) PMID:9009205; 5 more
- Rnf25 (ring finger protein 25): (TS20, knock-in reporter) PMID:24194600
- Tlx1: (TS17, knock-in reporter) PMID:7555717; (TS13, RT-PCR) PMID:7747804; 1 more
- Fgd1: (TS23, RT-PCR)
- Amotl2 (angiomotin-like 2): (TS21, western) PMID:24806444; (TS10, western) PMID:24806444; 12 more
- Otud1: (TS15, RT-PCR) PMID:23437000
- Lasp1: (TS24, northern) PMID:9511759; (TS23, northern) PMID:9511759; 11 more
- Heatr5a: (TS13, RNA in situ) PMID:18973680; (TS11, RNA in situ) PMID:18973680
- Smarcb1: (TS12, RNA in situ) PMID:11095756; (TS19, RNA in situ) PMID:11095756; 6 more
- Glis1: (TS18, RNA in situ) PMID:12385751; (TS17, knock-in reporter) PMID:12385751
- Cpsf7: (TS24, RNA in situ) PMID:15226823; (TS23, RNA in situ) PMID:21267068
- Ssu2: (TS18, RT-PCR) PMID:27680507; (TS23, RT-PCR) PMID:27680507; 2 more
- Bet1: (TS15, RT-PCR) PMID:16341224
- Epo: (TS09, RT-PCR) PMID:9108390; (TS15, RT-PCR) PMID:16787915; 20 more
- Atf6: (TS19, knock-in reporter) PMID:16452489; (TS18, knock-in reporter) PMID:16452489
- Abcb10 (ATP-binding cassette, sub-family B member 10): (TS20, northern) PMID:10835348
- Oscp1: (TS13, RNA in situ) PMID:18973680; (TS11, RNA in situ) PMID:18973680
- Vps26a: (TS20, northern) PMID:1638986; (TS24, northern) PMID:1638986; 8 more
- Slc6a17: (TS23, RNA in situ) PMID:21267068
- Mir10b: (TS17, RNA in situ) PMID:16369549; (TS15, RNA in situ) PMID:16369549
- Gga2: (TS14, western) PMID:22291915; (TS17, RNA in situ) PMID:12533789
- Gata4: (TS11, RT-PCR) PMID:10518495; (TS11, RT-PCR) PMID:24677751; 11 more
- D11Pas29: (TS17, RT-PCR) PMID:12383505; (TS22, RT-PCR) PMID:12383505
- Gdf10: (TS25, RT-PCR) PMID:15342483; (TS12, RT-PCR) PMID:29992973
- Serpinb11: (TS25, RT-PCR) PMID:17562709; (TS23, RT-PCR) PMID:17562709; 1 more
- Cyp2u1: (TS23, RT-PCR) PMID:15752708; (TS25, RT-PCR) PMID:15752708; 1 more
- Hoxa10: (TS11, RT-PCR) PMID:25099890; (TS17, RT-PCR) PMID:33257809; 10 more
- Hars1: (TS23, RT-PCR)
- Cdkn2c: (TS13, RT-PCR) PMID:25463925; (TS25, northern) PMID:9244355; 7 more
- Gipc1: (TS06, northern) PMID:15527962; (TS22, northern) PMID:15527962; 16 more
- Agpat3: (TS15, RNA in situ) PMID:12466855; (TS26, RT-PCR) PMID:12466854; 4 more
- Spry2: (TS09, RNA in situ) PMID:11960706
- Serinc5: (TS24, RNA in situ) PMID:15226823
- Cd34: (TS22, northern) PMID:7538181; (TS26, northern) PMID:7538181; 13 more
- Fxyd1: (TS25, northern) PMID:11410367; (TS18, northern) PMID:11410367; 2 more
- Gja5: (TS14, RT-PCR) PMID:27217161
- Ferd3l: (TS18, RT-PCR) PMID:11472856; (TS25, RT-PCR) PMID:11472856; 4 more
- Mrpl58 (mitochondrial ribosomal protein L58): (TS13, RT-PCR) PMID:32987154; (TS11, RT-PCR) PMID:32987154; 1 more
- Pgrmc2 (progesterone receptor membrane component 2): (TS24, RNA in situ) PMID:15226823
- Sox11: (TS20, knock-in reporter) PMID:15254231; (TS11, RT-PCR) PMID:17697936; 15 more
- Grip1: (TS23, RT-PCR) PMID:16880404
- Bckdhb (branched chain ketoacid dehydrogenase E1, beta polypeptide): (TS25, RT-PCR) PMID:9611264; (TS22, RT-PCR) PMID:9611264; 11 more
- Gzmg: (TS15, RT-PCR) PMID:20704734; (TS19, RT-PCR) PMID:20704734; 1 more
- Cd226: (TS15, RT-PCR) PMID:17551791
- H1f2: (TS13, RNA in situ) PMID:22008794
- Hivep1: (TS20, RNA in situ) PMID:10825206; (TS13, RNA in situ) PMID:10825206; 1 more
- Nsun2 (NOL1/NOP2/Sun domain family member 2): (TS11, RNA in situ) PMID:23816522
- Cdk4: (TS21, RNA in situ) PMID:18311721; (TS21, western) PMID:16678773; 8 more
- Tead2: (TS12, northern) PMID:7629195; (TS22, northern) PMID:7629195; 24 more
- H2-DMb1: (TS23, RT-PCR)
- Gsx2 (GS homeobox 2): (TS20, northern) PMID:7619729
- Tuba3a: (TS15, RT-PCR) PMID:21057502
- Hk1: (TS22, RNA in situ) PMID:17626619
- Poldip3: (TS24, RNA in situ) PMID:15226823
- Dazl: (TS15, RT-PCR) PMID:21057502
- Xrcc1 (X-ray repair complementing 1): (TS23, RT-PCR)
- Kti12: (TS20, knock-in reporter) PMID:24194600
- Nhlrc3: (TS23, RT-PCR) PMID:16880404
- Ccar2: (TS24, RNA in situ) PMID:15226823
- Samd9l: (TS20, RT-PCR) PMID:21412262; (TS26, RT-PCR) PMID:21412262
- Ifnb1: (TS19, RT-PCR) PMID:25456137
- Tle3: (TS17, RNA in situ) PMID:8645603; (TS13, RNA in situ) PMID:20108349; 3 more
- Hsd17b4: (TS23, northern) PMID:9224647; (TS18, northern) PMID:9224647; 4 more
- Ap4s1 (adaptor-related protein complex AP-4, sigma 1): (TS11, RNA in situ) PMID:18973680; (TS13, RNA in situ) PMID:18973680
- D7Wsu130e: (TS11, RT-PCR) PMID:9811942
- Mthfd1: (TS17, RT-PCR) PMID:24733394; (TS21, northern) PMID:19948730; 28 more
- F2rl1: (TS14, RT-PCR) PMID:20152175
- Mrps7: (TS11, RT-PCR) PMID:32987154; (TS13, RT-PCR) PMID:32987154
- Phf12: (TS23, northern) PMID:11390640; (TS18, northern) PMID:11390640; 2 more
- Aldoc: (TS17, RNA in situ) PMID:9425147
- Wnt10a: (TS17, northern) PMID:8875992; (TS17, RNA in situ) PMID:35831952; 9 more
- Elp1: (TS25, northern) PMID:11747609; (TS17, RT-PCR) PMID:22046433; 5 more
- Cyp26a1: (TS17, RT-PCR) PMID:32494737; (TS19, RNA in situ) PMID:9250660; 17 more
- Ctnnd2: (TS13, northern) PMID:10753311; (TS17, RNA in situ) PMID:10753311; 1 more
- Scn1a: (TS11, RNA in situ) PMID:18973680; (TS13, RNA in situ) PMID:18973680
- Foxo4: (TS14, western) PMID:23982205
- Aldh1a1: (TS13, RT-PCR) PMID:10753524; (TS16, RT-PCR) PMID:16326081; 1 more
- Cenpw (centromere protein W): (TS24, RNA in situ) PMID:15226823
- Sirt6: (TS25, northern) PMID:15795229; (TS23, northern) PMID:15795229; 2 more
- Neurog1: (TS15, RT-PCR) PMID:17222401; (TS18, northern) PMID:8816493; 3 more
- Hprt1: (TS17, RT-PCR) PMID:18425126; (TS13, RT-PCR) PMID:10759892; 2 more
- Grk5: (TS10, northern) PMID:10506199; (TS23, northern) PMID:10506199; 2 more
- Clstn2: (TS19, RNA in situ) PMID:26238476; (TS13, RNA in situ) PMID:22008794
- Bcl3: (TS08, RT-PCR) PMID:26303070; (TS09, RT-PCR) PMID:26303070
- Col16a1 (collagen, type XVI, alpha 1): (TS24, RNA in situ) PMID:15226823
- D11Pas17: (TS17, RT-PCR) PMID:12383505; (TS22, RT-PCR) PMID:12383505
- Pax2: (TS19, northern) PMID:1977574; (TS25, western) PMID:22308434; 15 more
- Prss28: (TS11, RT-PCR) PMID:21858045; (TS10, RT-PCR) PMID:14583634
- Tekt1: (TS13, RNA in situ) PMID:22008794; (TS18, northern) PMID:9786996; 4 more
- Chrd (chordin): (TS11, RNA in situ) PMID:12915318; (TS11, RNA in situ) PMID:11731460; 8 more
- Dnajc16: (TS20, knock-in reporter) PMID:24194600
- Trbv14 (T cell receptor beta, variable 14): (TS23, RT-PCR)
- Tmem176a: (TS12, RNA in situ) PMID:22008794; (TS14, RNA in situ) PMID:22008794
- Atp6v0e: (TS24, RNA in situ) PMID:15226823
- Magee1: (TS10, RT-PCR)
- Ptch1: (TS18, northern) PMID:8595881; (TS18, northern) PMID:9811851; 41 more
- Map3k5: (TS14, western) PMID:23982205
- Il4ra: (TS20, RT-PCR) PMID:8626013; (TS13, RT-PCR) PMID:8626013; 1 more
- Sstr2: (TS23, RT-PCR)
- Ccl27a (C-C motif chemokine ligand 27A): (TS25, northern) PMID:10559234; (TS22, northern) PMID:10559234; 1 more
- St3gal5: (TS14, RNA in situ) PMID:11059835; (TS18, RNA in situ) PMID:11059835
- Slit3: (TS13, RNA in situ) PMID:20941780; (TS24, RNA in situ) PMID:15226823
- Btg3: (TS20, RT-PCR) PMID:12466854; (TS17, RNA in situ) PMID:12466854; 4 more
- Cyp3a11: (TS18, RT-PCR) PMID:12745259; (TS25, RT-PCR) PMID:12745259; 2 more
- Epc1: (TS10, northern) PMID:9735366; (TS18, northern) PMID:9735366; 2 more
- H4c3: (TS17, RT-PCR) PMID:21605641; (TS08, RT-PCR) PMID:21605641; 3 more
- Hoxb3: (TS20, northern) PMID:2566383; (TS20, northern) PMID:1582411; 10 more
- Lcat: (TS22, RT-PCR) PMID:23988655; (TS11, RT-PCR) PMID:9811942
- Igdcc3: (TS19, RT-PCR) PMID:9922388; (TS11, RNA in situ) PMID:16881056; 24 more
- Wfikkn1: (TS15, RT-PCR) PMID:31960486; (TS22, RT-PCR) PMID:31960486
- Pnn: (TS09, immunohistochemistry) PMID:16427813; (TS19, northern) PMID:16427813; 20 more
- Mn1 (Mn1 proto-oncogene, transcriptional regulator): (TS12, RT-PCR) PMID:31784461
- Sdhc: (TS22, RNA in situ) PMID:17626619
- Extl2: (TS10, northern) PMID:23395820; (TS25, RT-PCR) PMID:10965119; 7 more
- D11Pas49: (TS17, RT-PCR) PMID:12383505; (TS22, RT-PCR) PMID:12383505
- Pomc: (TS13, RNA in situ) PMID:22008794
- Fgf7: (TS23, RT-PCR) PMID:38921483; (TS22, RNA in situ) PMID:16123981
- Slc11a1: (TS23, RT-PCR)
- Tsix: (TS21, RT-PCR) PMID:15992549; (TS09, RNA in situ) PMID:30842444; 2 more
- Prl3d1: (TS10, northern) PMID:12228223; (TS11, RT-PCR) PMID:17697936
- Cavin1: (TS11, RT-PCR) PMID:21858045
- Ptger2: (TS23, RT-PCR); (TS23, RT-PCR) PMID:14632179; 1 more
- Thap4: (TS13, RNA in situ) PMID:18973680; (TS11, RNA in situ) PMID:18973680
- Prss29: (TS10, RT-PCR) PMID:14583634
- Tapt1: (TS10, RT-PCR) PMID:17151244; (TS23, RT-PCR) PMID:17151244; 4 more
- Nucks1: (TS22, RT-PCR) PMID:17540781; (TS25, northern) PMID:11298763; 3 more
- Srrt: (TS25, RT-PCR) PMID:18086880; (TS10, RT-PCR) PMID:18086880; 2 more
- Dlg1: (TS22, northern) PMID:18618587; (TS10, northern) PMID:18618587
- Dkk4 (dickkopf WNT signaling pathway inhibitor 4): (TS09, RT-PCR) PMID:15880404; (TS11, RT-PCR) PMID:15880404; 2 more
- Mir290a: (TS09, RT-PCR) PMID:23390484
- Sytl1: (TS18, RT-PCR) PMID:11243866; (TS23, RT-PCR) PMID:11243866; 2 more
- Adgra1: (TS20, knock-in reporter) PMID:24194600
- Mtnr1a: (TS06, immunohistochemistry) PMID:41692734; (TS23, RT-PCR)
- Psmd2: (TS24, RNA in situ) PMID:15226823
- Cyp1a1 (cytochrome P450, family 1, subfamily a, polypeptide 1): (TS10, RT-PCR) PMID:15752708; (TS10, RT-PCR) PMID:12745259
- Abcc9: (TS21, RT-PCR) PMID:33490088
- Nelfa: (TS23, northern) PMID:10409432; (TS10, northern) PMID:10409432; 5 more
- Zdhhc6: (TS11, RNA in situ) PMID:18973680; (TS13, RNA in situ) PMID:18973680
- Commd6: (TS10, northern) PMID:11829485; (TS25, northern) PMID:11829485; 2 more
- Shisa2: (TS10, knock-in reporter) PMID:17481602; (TS15, knock-in reporter) PMID:17481602; 5 more
- Ppp1ca: (TS21, western) PMID:18641122
- Cyp3a13 (cytochrome P450, family 3, subfamily a, polypeptide 13): (TS23, RT-PCR) PMID:12745259; (TS25, RT-PCR) PMID:12745259; 1 more
- Tmem70: (TS15, RT-PCR) PMID:28173120
- Klhl23: (TS23, RNA in situ) PMID:21267068
- Rbp2: (TS09, RT-PCR) PMID:10753524; (TS11, RT-PCR) PMID:10753524; 2 more
- Evl (Ena-vasodilator stimulated phosphoprotein): (TS24, RNA in situ) PMID:15226823
- Gigyf2: (TS22, knock-in reporter) PMID:19744960; (TS22, western) PMID:19744960; 2 more
- C3: (TS26, western) PMID:12756295; (TS17, RT-PCR) PMID:15177117; 9 more
- Myo10: (TS23, northern) PMID:10799329; (TS10, northern) PMID:10799329; 2 more
- Dync2li1: (TS13, RNA in situ) PMID:14613977; (TS14, RNA in situ) PMID:14613977; 2 more
- Rps28: (TS13, knock-in reporter) PMID:9784405; (TS09, RT-PCR) PMID:15112104; 1 more
- Astn1: (TS11, RNA in situ) PMID:18973680; (TS13, RNA in situ) PMID:18973680
- Ddx11: (TS15, RNA in situ) PMID:22678773; (TS13, RNA in situ) PMID:22678773
- Trp53rka (transformation related protein 53 regulating kinase A): (TS13, RNA in situ) PMID:18973680; (TS11, RNA in situ) PMID:18973680
- Smim11: (TS26, RT-PCR) PMID:12466854; (TS20, RT-PCR) PMID:12466854; 3 more
- Itga2b: (TS18, RT-PCR) PMID:16757682; (TS13, immunohistochemistry) PMID:25995324; 1 more
- Ift57: (TS10, RNA in situ) PMID:17027958; (TS15, western) PMID:17027958; 1 more
- Trak1: (TS17, western) PMID:23395375
- Ptcd3: (TS20, knock-in reporter) PMID:24194600
- Kmt2b: (TS24, RNA in situ) PMID:15226823
- BG072301: (TS18, RNA in situ) PMID:15339983
- Hdac2: (TS12, western) PMID:25329411; (TS24, RNA in situ) PMID:15226823; 12 more
- Bhlhe41: (TS24, RT-PCR) PMID:12657651; (TS20, RT-PCR) PMID:12657651; 3 more
- Prkar1a: (TS13, western) PMID:12004056; (TS16, RNA in situ) PMID:18827223
- Cd79b: (TS23, RT-PCR)
- Dio3os: (TS18, northern) PMID:12399446; (TS10, northern) PMID:12399446; 6 more
- Cav3: (TS25, northern) PMID:9662443; (TS23, northern) PMID:9662443; 2 more
- Snap29: (TS15, western) PMID:26884322
- D630023F18Rik: (TS22, RT-PCR) PMID:17540781
- Ncstn: (TS15, RT-PCR) PMID:11401431; (TS17, RT-PCR) PMID:11401431; 1 more
- Mrpl57: (TS13, RT-PCR) PMID:32987154; (TS11, RT-PCR) PMID:32987154
- Lypd6b: (TS11, RNA in situ) PMID:22008794; (TS12, RNA in situ) PMID:22008794; 1 more
- Mtr: (TS15, RT-PCR) PMID:11158293
- Fus: (TS10, northern) PMID:10092511; (TS16, RNA in situ) PMID:12950080; 3 more
- Csl: (TS22, RNA in situ) PMID:17626619
- Tert: (TS15, RNase protection) PMID:9582020; (TS18, RNA in situ) PMID:9724727; 1 more
- Ube2o: (TS20, knock-in reporter) PMID:24194600
- Dvl2: (TS20, RNA in situ) PMID:15226823; (TS12, RT-PCR) PMID:34274973; 9 more
- Mir7-1: (TS16, RT-PCR) PMID:17597072; (TS09, RT-PCR) PMID:23390484
- Smurf1: (TS12, RNA in situ) PMID:19379695; (TS11, RNA in situ) PMID:19379695; 4 more
- Slc31a1: (TS20, RNA in situ) PMID:11391004; (TS24, RNA in situ) PMID:11391004; 1 more
- Arid3b: (TS17, knock-in reporter) PMID:25336743
- Adamtsl3: (TS25, northern) PMID:14667842; (TS18, northern) PMID:14667842; 2 more
- Sphk2: (TS20, RT-PCR) PMID:16434032; (TS13, RT-PCR) PMID:16434032; 8 more
- Kat6b (K(lysine) acetyltransferase 6B): (TS20, northern) PMID:22331353; (TS15, RNA in situ) PMID:10821753
- Dag1: (TS09, immunohistochemistry) PMID:9175728; (TS08, immunohistochemistry) PMID:9175728; 8 more
- Naa11: (TS15, RT-PCR) PMID:26576615
- Zbtb4: (TS20, knock-in reporter) PMID:24194600; (TS13, RNA in situ) PMID:22008794
- Gprc5b: (TS15, RT-PCR) PMID:15677768
- Hmx3: (TS19, RNase protection) PMID:9435283; (TS19, RNase protection) PMID:11091080
- Ttr: (TS11, RT-PCR) PMID:10518495
- Sp9: (TS15, RNA in situ) PMID:15358670
- Ipo8: (TS20, knock-in reporter) PMID:24194600
- Krt5: (TS17, RNA in situ) PMID:20510229; (TS17, RNA in situ) PMID:7525178; 4 more
- Lzts2: (TS19, western) PMID:21949185; (TS15, RNA in situ) PMID:21949185; 1 more
- Itsn1: (TS22, RT-PCR) PMID:17540781; (TS15, RNA in situ) PMID:12466855
- Ermp1: (TS11, RT-PCR) PMID:9811942
- Hcar2: (TS15, RT-PCR) PMID:20178780
- Fpgs: (TS23, RT-PCR)
- Jakmip1: (TS13, RNA in situ) PMID:22008794
- Amd1: (TS13, RT-PCR) PMID:18583422; (TS15, RT-PCR) PMID:18583422; 1 more
- Prg3: (TS23, RT-PCR) PMID:10770291; (TS21, RT-PCR) PMID:10770291; 2 more
- Mthfd1l: (TS24, northern) PMID:19948730; (TS06, northern) PMID:19948730; 28 more
- Foxj1: (TS15, RNA in situ) PMID:19165828; (TS19, RT-PCR) PMID:25294941
- Dgkd: (TS25, RT-PCR) PMID:17021016; (TS23, RT-PCR) PMID:17021016; 2 more
- Sirt1: (TS13, western) PMID:29021282; (TS17, northern) PMID:14706864; 19 more
- Tppp: (TS20, knock-in reporter) PMID:24194600
- Slc20a1: (TS19, RT-PCR) PMID:19882669
- Rbm27: (TS07, RNA in situ) PMID:11839785
- Usp25: (TS13, RT-PCR) PMID:12466854
- Foxf1: (TS20, knock-in reporter) PMID:12711542; (TS15, RT-PCR) PMID:23369715; 2 more
- Irf3: (TS19, RT-PCR) PMID:25456137
- Tgm3: (TS25, RT-PCR) PMID:15740639; (TS21, RT-PCR) PMID:15740639; 6 more
- Gnpnat1: (TS22, RNA in situ) PMID:10777580; (TS20, RNA in situ) PMID:10777580
- Ins1: (TS22, RT-PCR) PMID:10078553; (TS22, RT-PCR) PMID:9291463; 8 more
- Pcdh19: (TS13, RNA in situ) PMID:18973680; (TS11, RNA in situ) PMID:18973680
- Clcn3: (TS17, RNA in situ) PMID:7665160
- Hacl1: (TS15, northern) PMID:11171065
- Ern1: (TS14, western) PMID:30655546
- Plekhg1: (TS12, RNA in situ) PMID:22008794
- Ccne2: (TS15, RT-PCR) PMID:25084151; (TS13, RT-PCR) PMID:27196371
- Sprn: (TS14, RT-PCR) PMID:19766638
- Fyn: (TS20, RT-PCR) PMID:21915273; (TS25, northern) PMID:8570184
- Met (met proto-oncogene, receptor tyrosine kinase): (TS23, western) PMID:8898205; (TS19, northern) PMID:10588883
- Hook1: (TS17, RNA in situ) PMID:26238476; (TS19, RNA in situ) PMID:26238476
- Kbtbd8: (TS13, RNA in situ) PMID:18973680; (TS11, RNA in situ) PMID:18973680
- Axin1: (TS17, western) PMID:19204372; (TS15, RNA in situ) PMID:9230313; 6 more
- Plac8: (TS24, northern) PMID:12758124; (TS26, northern) PMID:12758124
- Ssbp2: (TS20, immunohistochemistry) PMID:26965372; (TS20, RNA in situ) PMID:26965372; 2 more
- Retnlb: (TS25, northern) PMID:11209052
- Hes1 (hes family bHLH transcription factor 1): (TS14, northern) PMID:9102301; (TS19, RT-PCR) PMID:18308300; 9 more
- Otol1: (TS25, RT-PCR) PMID:20856818
- Zcchc18 (zinc finger, CCHC domain containing 18): (TS20, RNA in situ) PMID:15939374; (TS23, RNA in situ) PMID:15939374
- Ptpn9 (protein tyrosine phosphatase, non-receptor type 9): (TS18, northern) PMID:16330817; (TS25, northern) PMID:16330817; 2 more
- Thrsp: (TS26, western) PMID:19897492
- Tnfrsf1a: (TS22, northern) PMID:21153132; (TS13, northern) PMID:21153132; 4 more
- Maf: (TS25, RT-PCR) PMID:10603348
- Gorasp2: (TS24, RNA in situ) PMID:15226823
- Fabp7: (TS15, RT-PCR) PMID:27026076
- H2-Q5: (TS19, RT-PCR) PMID:18416856; (TS22, RT-PCR) PMID:18416856; 4 more
- H4c2: (TS20, RT-PCR) PMID:21605641; (TS09, RT-PCR) PMID:21605641; 3 more
- Six6: (TS19, RT-PCR) PMID:19102749; (TS15, RNA in situ) PMID:26034287
- H2-T27: (TS22, RT-PCR) PMID:18416856; (TS19, RT-PCR) PMID:18416856; 2 more
- Wdhd1: (TS11, RT-PCR) PMID:33716172; (TS22, RT-PCR) PMID:33716172; 3 more
- Dgat2: (TS21, RT-PCR) PMID:14668353; (TS22, RT-PCR) PMID:23988655; 3 more
- Cldn3: (TS13, RNA in situ) PMID:24633704; (TS18, RT-PCR) PMID:21276448; 3 more
- Letmd1: (TS24, RNA in situ) PMID:15226823
- Gak: (TS24, RNA in situ) PMID:15226823
- Serpinf1: (TS23, northern) PMID:15020256; (TS25, northern) PMID:15020256; 2 more
- Akr1e1: (TS24, RNA in situ) PMID:15226823
- Mrc1: (TS19, RNA in situ) PMID:10381505; (TS21, RNA in situ) PMID:10381505; 1 more
- Pklr: (TS22, RNA in situ) PMID:17626619
- Brwd1: (TS13, northern) PMID:12889071; (TS21, northern) PMID:12889071; 27 more
- Dep1 (diabetic embryopathy 1): (TS13, RT-PCR) PMID:9792553; (TS17, RT-PCR) PMID:9792553; 1 more
- Bmi1: (TS17, RNA in situ) PMID:25922517; (TS15, RNA in situ) PMID:25922517; 17 more
- Tsg101: (TS23, RT-PCR)
- Tac4 (tachykinin 4): (TS15, RT-PCR) PMID:12383518; (TS13, RT-PCR) PMID:12383518; 2 more
- Nkx2-5 (NK2 homeobox 5): (TS15, RNA in situ) PMID:20139090; (TS15, RT-PCR) PMID:7690144; 16 more
- Vil1: (TS23, RT-PCR)
- Nxnl1: (TS24, RNA in situ) PMID:15226823
- AY339874: (TS19, RT-PCR) PMID:15526289; (TS17, RT-PCR) PMID:15526289; 1 more
- Trps1: (TS22, RT-PCR) PMID:19772620
- Pot1b: (TS23, RT-PCR) PMID:16839877; (TS23, RT-PCR) PMID:17053789; 6 more
- Tbck: (TS23, RNA in situ) PMID:21267068; (TS20, knock-in reporter) PMID:24194600
- Smad1: (TS20, western) PMID:12799085; (TS13, western) PMID:12799085; 16 more
- H2-K1: (TS09, RT-PCR) PMID:15112104; (TS16, RT-PCR) PMID:15112104; 4 more
- Ywhaz: (TS23, RT-PCR); (TS17, western) PMID:15979417
- Krit1 (KRIT1, ankyrin repeat containing): (TS15, RNA in situ) PMID:12204286; (TS11, RNA in situ) PMID:12204286; 1 more
- Mir215: (TS17, RNA in situ) PMID:16369549
- Rhbdf1: (TS18, northern) PMID:8838797; (TS07, RT-PCR) PMID:7589805; 4 more
- Nxf7 (nuclear RNA export factor 7): (TS11, RT-PCR) PMID:11566096; (TS15, RT-PCR) PMID:11566096
- Safb: (TS24, RT-PCR) PMID:15798188; (TS21, western) PMID:15798188; 2 more
- Herpud1: (TS20, RT-PCR) PMID:20197277
- Arl6ip1: (TS13, RNA in situ) PMID:18973680; (TS11, RNA in situ) PMID:18973680
- Trim10 (tripartite motif-containing 10): (TS18, northern) PMID:10207104; (TS21, northern) PMID:10207104; 4 more
- Rmdn3: (TS24, RT-PCR) PMID:18084773; (TS17, RT-PCR) PMID:18084773; 8 more
- Slc2a9: (TS10, RT-PCR) PMID:14657010
- Hoxc8: (TS12, immunohistochemistry) PMID:9723177; (TS12, RNA in situ) PMID:12917291; 32 more
- Mir195a: (TS15, RNA in situ) PMID:16369549; (TS17, RNA in situ) PMID:16369549
- Chodl: (TS20, RT-PCR) PMID:12466854; (TS23, RT-PCR) PMID:12711387; 6 more
